Organism: Homo sapiens
Source: Harmonizome dataset GO Molecular Function Annotations 2023
Set type: molecular function
Association: gene-molecular function associations from curated gene annotations
Measurement: association by literature curation

Genes (3):
- ACO1 (aconitase 1)
- ACO2 (aconitase 2)
- IREB2 (iron responsive element binding protein 2)

Set: aconitate hydratase activity
Catalysis of the reaction: citrate = isocitrate. The reaction occurs in two steps: (1) citrate = cis-aconitate + H2O, (2) cis-aconitate + H2O = isocitrate. This reaction is the interconversion of citrate and isocitrate via the labile, enzyme-bound intermediate cis-aconitate. Water is removed from one part of the citrate molecule and added back to a different atom to form isocitrate. (Gene Ontology, GO_0003994)
Link: http://amigo.geneontology.org/amigo/term/GO:0003994
